Disease: frontonasal dysplasia 1
Species: Rattus norvegicus
Database: Alliance of Genome Resources disease annotations
Description: A frontonasal dysplasia that is characterized by hypertelorism, wide nasal bridge, broad columella, widened philtrum, widely separated narrow nares, poor development of nasal tip, midline notch of the upper alveolus, columella base swellings and a low hairline, and has material basis in homozygous mutation in the aristaless-like homeobox-3 gene (ALX3) on chromosome 1p13.
Identifier: DOID:0081045
Synonyms: FND1
Parent terms: is a autosomal recessive disease; is a frontonasal dysplasia; is a dysostosis; is a Hypertelorism
Evidence codes: IEA electronic annotation

Associated genes (1):
- Alx3 (ALX homeobox 3): implicated via orthology, IEA based on ALX3 (Hsa)
